Gene list: Kallmann syndrome
Species: Homo sapiens
Database: Enrichr library Rare Diseases GeneRIF ARCHS4 Predictions
Set type: genes associated with a disease
Resource: https://www.ncbi.nlm.nih.gov/gene/about-generif

Genes (200):
ADAMTS7, ADGRB2, ADGRL1, ADGRL2, AFDN, AGAP1, APP, ARHGEF17, ARHGEF40, ARMCX2, ASAP3, ATCAY, ATN1, B4GALNT4, BCL9, BRSK1, CACHD1, CACNG7, CADM4, CBX1, CD276, CDC42BPB, CDH2, CDON, CECR2,
CELF3, CHD4, CHST3, CKAP4, CLIP3, CNTFR, COL26A1, COL4A5, CSNK1E, CTIF, DAB2IP, DAG1, DBN1, DCHS1, DCLK1, DCTN1, DDR1, DLG5, DPYSL3, DPYSL4, DPYSL5, DYNC1H1, DYNC1LI2, EFS, ENAH,
EXOC6B, EXTL3, FAM131B, FAM171A1, FAM171A2, FBN3, FBXL7, FERMT2, FGD1, FGFR1, FKBP10, FRAS1, FSCN1, FSTL1, FZD2, FZD3, FZD7, GALNT17, GDI1, GLI2, GPC1, GPC4, GPR176, GYG2, HIP1,
IGF2BP1, IGF2BP2, IGF2BP3, IGFBP2, IGLON5, IGSF3, INPP5F, ITSN1, KCNQ2, KIF1A, KIF1B, KIF3C, KIF5C, KIRREL1, KLC1, LAMB2, LAMC1, LGR4, LIN28A, LLGL1, LRP6, LRRN1, MAGED1, MAGED4B, MAGI1,
MAP2, MAP4, MAPK8IP1, MARCKSL1, MDK, MEGF8, MEIS3, MEX3A, MFGE8, MPDZ, MRC2, MYH10, NAV1, NAV2, NCAM1, NEO1, NFATC4, NINL, NIPSNAP1, NLGN2, NLGN4X, NXN, NYAP1, NYNRIN, OBSL1,
OLFM2, PAFAH1B1, PALM, PCBP4, PCGF2, PDZD4, PHLDB1, PNMA8A, PODXL, PRR36, PRRC2B, PTK7, PTMS, PTOV1, PTPN13, PTPRD, PTPRG, PTPRS, PXDN, RBFOX2, RCOR2, ROBO1, SALL1, SALL2, SBK1,
SCRN1, SDC3, SELENON, SEMA6A, SERPINH1, SFRP1, SH3BP4, SH3PXD2B, SLC16A1, SMARCA1, SMARCA4, SMO, SOX12, SPTAN1, SREBF2, SV2A, TAFA5, TBC1D16, TCAF1, TCF7L1, TEAD1, TEAD2, TENM3, TET1, THY1,
TLN2, TMEFF1, TMEM132A, TMEM47, TRIM71, TTYH3, TUBB2B, UCHL1, USP22, VANGL2, VAT1, WASF3, WWC2, YWHAE, ZC3H7B, ZFTA, ZIC1, ZIC2, ZIC5, ZMYM3, ZNF219, ZNF423, ZNF532, ZNF608, ZNF618
